# ciliary marginal zone

Organism: Danio rerio
Source: ZFIN single-gene phenotypes, by affected structure or process
Aspect: zebrafish anatomy

Proliferative region at the periphery of the retina where retinal stem cells are located. After 60 hpf, the CMZ is the source of most retinal growth.

Genes whose perturbation gives this phenotype (33):
- aipl2: (decreased amount) aipl2<s341/s341>; oki061Tg ZDB-PUB-200131-6; (mislocalised) aipl2<oki6/oki6> ZDB-PUB-170406-7
- atp6v0e1 (ATPase H+ transporting V0 subunit e1): (apoptotic chromosome condensation increased occurrence) atp6v0e1<ucd6/ucd6> ZDB-PUB-171020-5; (cell apoptotic) atp6v0e1<ucd6/ucd6> ZDB-PUB-171020-5; (apoptotic process increased occurrence) atp6v0e1<ucd6/ucd6> ZDB-PUB-170914-3; 1 more
- blc: (vacuolated) blc<th204b/th204b> ZDB-PUB-030812-5; (hypotrophic) blc<th204b/th204b> ZDB-PUB-030812-5
- cct2 (chaperonin containing TCP1, subunit 2 (beta)): (cell population proliferation decreased occurrence) cct2<zf3018/zf3018> ZDB-PUB-180223-27
- cct5 (chaperonin containing TCP1, subunit 5 (epsilon)): (cell population proliferation increased process quality) cct5<tf212b/tf212b> (TU) ZDB-PUB-230321-37
- cdc16 (cell division cycle 16 homolog (S. cerevisiae)): (spindle apical-basal polarity) cdc16<s517/s517> (TL) ZDB-PUB-061227-18; (spindle increased amount) cdc16<s517/s517> (TL) ZDB-PUB-061227-18; (decreased size) cdc16<s517/s517> (TL) ZDB-PUB-061227-18; 2 more
- cdc26 (cell division cycle 26 homolog): (decreased size) cdc26<s109/s109> (TL) ZDB-PUB-061227-18; (spindle orientation retinal pigmented epithelium) cdc26<s109/s109> (TL) ZDB-PUB-061227-18; (spindle apical-basal polarity) cdc26<s109/s109> (TL) ZDB-PUB-061227-18; 2 more
- cdipt (CDP-diacylglycerol--inositol 3-phosphatidyltransferase (phosphatidylinositol synthase)): (hyperplastic) cdipt<nt9/nt9> ZDB-PUB-050318-11
- chd7 (chromodomain helicase DNA binding protein 7): (decreased amount) chd7<sa19732/+> ZDB-PUB-221108-16; (decreased amount) chd7<hsi3/+> ZDB-PUB-221108-16
- ddb1 (damage specific DNA binding protein 1): (apoptotic process increased occurrence) ddb1<m863/m863> ZDB-PUB-150801-8
- exoc7 (exocyst complex component 7): (cell decreased amount) exoc7<mh111/mh111> ZDB-PUB-200229-4
- foxq2 (forkhead box Q2): (cell apoptotic) foxq2<ja74/ja74> ZDB-PUB-211007-4
- gdf6a (growth differentiation factor 6a): (cell population proliferation decreased process quality) gdf6a<s327/s327> ZDB-PUB-130709-6; (decreased amount) gdf6a<u768/u768> ZDB-PUB-160220-6; (decreased distribution) gdf6a<u768/u768> ZDB-PUB-160220-6; 1 more
- gle1 (GLE1 RNA export mediator): (apoptotic) gle1<hi4161aTg/hi4161aTg> ZDB-PUB-120227-8
- hdac1 (histone deacetylase 1): (increased distribution) hdac1<rw399/rw399> ZDB-PUB-190611-3; (cell population proliferation increased occurrence) hdac1<rw399/rw399> ZDB-PUB-190611-3
- hes4 (hes family bHLH transcription factor 4): (decreased size) her9<uky2/uky2> ZDB-PUB-200711-8; (apoptotic process increased occurrence) her9<uky2/uky2> ZDB-PUB-200711-8
- lbhl (LBH regulator of WNT signaling pathway, like): (cell population proliferation increased process quality) AB + MO1-lbhl ZDB-PUB-150523-5
- lrp2a (low density lipoprotein receptor-related protein 2a): (neuronal stem cell decreased amount) lrp2a<mw1/mw1> ZDB-PUB-110317-36
- mab21l2 (mab-21-like 2): (increased size) mab21l2<u517/u517> ZDB-PUB-201002-59; (has extra parts of type cell) mab21l2<u517/u517> ZDB-PUB-201002-59
- mmp14a (matrix metallopeptidase 14a (membrane-inserted)): (increased size) WT + MO4-mmp14a + MO5-tp53 ZDB-PUB-130125-14
- ncapg (non-SMC condensin I complex, subunit G): (apoptotic) ncapg<s105/s105> (TL) ZDB-PUB-090716-9
- nrl (neural retina leucine zipper): (retinal rod cell absence of anatomical entity) nrl<hzu16/hzu16>; kj2Tg ZDB-PUB-220305-14
- olfm1a (olfactomedin 1a): (damaged) WT + MO1-olfm1a ZDB-PUB-080801-19
- pdx1 (pancreatic and duodenal homeobox 1): (cell population proliferation decreased process quality) pdx1<sa280/sa280> ZDB-PUB-211129-65
- ptch1 (patched 1): (neuronal stem cell increased amount) ptch1<tj222/tj222> (AB) ZDB-PUB-091023-59
- ran (RAN, member RAS oncogene family): (absent) AB + MO1-ran ZDB-PUB-160213-19
- rbbp4 (retinoblastoma binding protein 4): (cell population proliferation decreased occurrence) rbbp4<is60/is60> ZDB-PUB-220311-14; (increased distribution) rbbp4<is60/is60> ZDB-PUB-220311-14; (absent) rbbp4<is60/is60> ZDB-PUB-220311-14; 1 more
- sart1 (spliceosome associated factor 1, recruiter of U4/U6.U5 tri-snRNP): (decreased amount) sart1<zf633/zf633> (TL) ZDB-PUB-201028-1; (spatial pattern) sart1<zf633/zf633> (TL) ZDB-PUB-201028-1
- sf1 (splicing factor 1): (poorly differentiated) sf1<hi3282Tg/hi3282Tg> ZDB-PUB-050221-7
- slbp (stem-loop histone mRNA binding protein): (cell population proliferation disrupted) slbp<rw440/rw440> ZDB-PUB-140812-8; (cell population proliferation disrupted) slbp<rw440/rw440>; rw021Tg ZDB-PUB-140812-8
- tubgcp3 (tubulin gamma complex component 3): (disorganized) tubgcp3<zf3126/zf3126> ZDB-PUB-190611-5; (decreased distribution) tubgcp3<zf3126/zf3126> ZDB-PUB-190611-5; (cell cycle arrested) tubgcp3<zf3126/zf3126> ZDB-PUB-190611-5; 3 more
- wdr36 (WD repeat domain 36): (nucleolus increased size) wdr36<hi3630aTg/hi3630aTg> ZDB-PUB-080515-6; (decreased size) wdr36<hi3630aTg/hi3630aTg> ZDB-PUB-080515-6; (nucleolus increased size) WT + MO1-wdr36 ZDB-PUB-080515-6; 2 more
- znf644a (zinc finger protein 644a): (cell spatial pattern) AB + MO1-znf644a ZDB-PUB-160823-4; (cell increased distribution) AB + MO1-znf644a ZDB-PUB-160823-4

Identifier: ZFA:0001289
Synonyms: circumferential germinal zone; CMZ; peripheral growth zone; retinal ciliary marginal zone
Parent terms: is a anatomical entity; is a proliferative region; part of retina
